# cerebellar ataxia type 47

Organism: Homo sapiens
Source: Rat Genome Database disease ontology annotations
Evidence codes: IAGP association of genotype and phenotype

An autosomal dominant cerebellar ataxia characterized by adult onset of slowly progressive cerebellar ataxia or in some cases earlier onset of ataxia accompanied by delayed motor development and short stature that has material basis in heterozygous mutation in the PUM1 gene on chromosome 1p35.2.

Genes annotated directly (1):
- PUM1 (pumilio RNA binding family member 1): IAGP from ClinVar; IAGP from OMIM; IAGP from ClinVar PMID:25741868; 1 more

Identifier: DOID:0111743
Synonyms: PUM1-associated developmental disability-ataxia-seizure syndrome; SCA47; spinocerebellar ataxia 47; spinocerebellar ataxia type 47
Parent terms: is a autosomal dominant intellectual developmental disorder; is a autosomal dominant cerebellar ataxia
